Leber hereditary optic neuropathy
Homo sapiens, GenCC gene-disease validity submissions

Identifier: MONDO:0010788

Genes (12):
- DNAJC30 (DnaJ heat shock protein family (Hsp40) member C30): supportive (mitochondrial, Orphanet) PMID:33465056
- MT-ATP6 (mitochondrially encoded ATP synthase 6): supportive (mitochondrial, Orphanet) PMID:20301353
- MT-CO3 (mitochondrially encoded cytochrome c oxidase III): supportive (mitochondrial, Orphanet) PMID:20301353
- MT-CYB (mitochondrially encoded cytochrome b): supportive (mitochondrial, Orphanet) PMID:20301353
- MT-ND1 (mitochondrially encoded NADH dehydrogenase 1): supportive (mitochondrial, Orphanet) PMID:20301353; definitive (mitochondrial, G2P) PMID:1674640 PMID:1928099
- MT-ND2 (mitochondrially encoded NADH dehydrogenase 2): supportive (mitochondrial, Orphanet) PMID:20301353
- MT-ND4 (mitochondrially encoded NADH dehydrogenase 4): supportive (mitochondrial, Orphanet) PMID:20301353; definitive (mitochondrial, G2P) PMID:3201231
- MT-ND4L (mitochondrially encoded NADH 4L dehydrogenase): supportive (mitochondrial, Orphanet) PMID:20301353
- MT-ND5 (mitochondrially encoded NADH dehydrogenase 5): supportive (mitochondrial, Orphanet) PMID:20301353; strong (mitochondrial, G2P)
- MT-ND6 (mitochondrially encoded NADH dehydrogenase 6): supportive (mitochondrial, Orphanet) PMID:20301353; strong (mitochondrial, G2P)
- NDUFS2 (NADH:ubiquinone oxidoreductase core subunit S2): supportive (mitochondrial, Orphanet) PMID:28031252
- PRICKLE3 (prickle planar cell polarity protein 3): limited (x-linked, PanelApp Australia) PMID:32516135
